Disease: intellectual developmental disorder, autosomal dominant 53
Species: Homo sapiens
Database: GenCC gene-disease validity submissions
Identifier: MONDO:0030919

Genes (1):
- CAMK2A (calcium/calmodulin dependent protein kinase II alpha): moderate (autosomal dominant, Ambry Genetics); strong (autosomal dominant, Labcorp Genetics (formerly Invitae)) PMID:1321493 PMID:1378648; strong (autosomal dominant, G2P) PMID:29100089 PMID:29560374
